RING-like zinc finger domain binding (GO:0071535)
Homo sapiens, miEAA, GO Annotations indirect mature

microRNAs (118):
hsa-let-7b-5p, hsa-let-7g-5p, hsa-miR-1-3p, hsa-miR-106b-3p, hsa-miR-10a-5p, hsa-miR-10b-5p, hsa-miR-128-1-5p, hsa-miR-128-3p, hsa-miR-149-5p, hsa-miR-153-5p, hsa-miR-155-5p, hsa-miR-15a-3p, hsa-miR-15a-5p, hsa-miR-16-2-3p, hsa-miR-16-5p, hsa-miR-181a-5p, hsa-miR-181b-5p, hsa-miR-183-5p, hsa-miR-186-5p, hsa-miR-188-5p, hsa-miR-192-5p, hsa-miR-194-5p, hsa-miR-195-3p, hsa-miR-200b-3p, hsa-miR-200c-3p,
hsa-miR-200c-5p, hsa-miR-203a-3p, hsa-miR-21-5p, hsa-miR-214-3p, hsa-miR-218-5p, hsa-miR-24-3p, hsa-miR-26b-5p, hsa-miR-27a-3p, hsa-miR-300, hsa-miR-302a-3p, hsa-miR-302b-3p, hsa-miR-3064-5p, hsa-miR-30c-5p, hsa-miR-30e-5p, hsa-miR-3120-3p, hsa-miR-320a-3p, hsa-miR-324-5p, hsa-miR-338-5p, hsa-miR-33a-5p, hsa-miR-361-3p, hsa-miR-3613-3p, hsa-miR-3622b-5p, hsa-miR-376c-3p, hsa-miR-379-3p, hsa-miR-380-3p,
hsa-miR-3942-5p, hsa-miR-411-3p, hsa-miR-4284, hsa-miR-4426, hsa-miR-4495, hsa-miR-452-5p, hsa-miR-4647, hsa-miR-4662b, hsa-miR-4666a-3p, hsa-miR-4703-5p, hsa-miR-4707-3p, hsa-miR-4794, hsa-miR-487b-3p, hsa-miR-494-3p, hsa-miR-495-3p, hsa-miR-520d-5p, hsa-miR-524-5p, hsa-miR-544a, hsa-miR-548a-5p, hsa-miR-548ab, hsa-miR-548ac, hsa-miR-548ad-5p, hsa-miR-548ae-3p, hsa-miR-548ae-5p, hsa-miR-548ah-3p,
hsa-miR-548aj-3p, hsa-miR-548ak, hsa-miR-548am-3p, hsa-miR-548am-5p, hsa-miR-548ap-5p, hsa-miR-548aq-3p, hsa-miR-548aq-5p, hsa-miR-548ar-5p, hsa-miR-548as-3p, hsa-miR-548as-5p, hsa-miR-548au-5p, hsa-miR-548ay-5p, hsa-miR-548az-5p, hsa-miR-548b-5p, hsa-miR-548bb-3p, hsa-miR-548bb-5p, hsa-miR-548c-5p, hsa-miR-548d-3p, hsa-miR-548d-5p, hsa-miR-548h-3p, hsa-miR-548h-5p, hsa-miR-548i, hsa-miR-548j-3p, hsa-miR-548j-5p, hsa-miR-548n,
hsa-miR-548o-5p, hsa-miR-548t-5p, hsa-miR-548w, hsa-miR-548x-3p, hsa-miR-548y, hsa-miR-548z, hsa-miR-559, hsa-miR-580-5p, hsa-miR-586, hsa-miR-6504-5p, hsa-miR-652-3p, hsa-miR-664a-5p, hsa-miR-6732-3p, hsa-miR-6789-3p, hsa-miR-708-5p, hsa-miR-7108-3p, hsa-miR-7844-5p, hsa-miR-92a-3p
